# galactosylgalactosylxylosylprotein 3-beta-glucuronosyltransferase activity

Organism: Drosophila melanogaster
Source: Gene Ontology annotations
Aspect: molecular function
Evidence codes: IBA biological aspect of ancestor; IDA direct assay; IEA electronic annotation

Catalysis of the reaction: 3-O-(beta-D-galactosyl-(1->3)-beta-D-galactosyl-(1->4)-beta-D-xylosyl)-L-seryl-[protein] + UDP-alpha-D-glucuronate = 3-O-(beta-D-GlcA-(1->3)-beta-D-Gal-(1->3)-beta-D-Gal-(1->4)-beta-D-Xyl)-L-seryl-[protein] + H+ + UDP.

Genes annotated directly (3):
- GlcAT-P (Glucuronyltransferase P): enables, IDA PMID:12511570; IEA; IBA
- GlcAT-I (Glucuronyltransferase I): enables, IDA PMID:12511570; IEA; IBA
- GlcAT-S (Glucuronyltransferase S): enables, IDA PMID:12511570; IEA; IBA

Identifier: GO:0015018
Parent terms: is a glucuronosyltransferase activity
